Organism: Mus musculus
Source: Rat Genome Database disease ontology annotations
Evidence codes: IAGP association of genotype and phenotype; ISO sequence orthology

Genes annotated directly (11):
- Dsg2 (desmoglein 2): ISO from ClinVar PMID:17105751
- Akap9 (A kinase anchor protein 9): ISO from ClinVar PMID:23861362
- Lmna (lamin A): ISO from ClinVar PMID:12376891
- Ryr2 (ryanodine receptor 2, cardiac): ISO from ClinVar PMID:11078270; ISO from ClinVar PMID:11157710; ISO from ClinVar PMID:34546463
- Ank2 (ankyrin 2, brain): ISO from ClinVar PMID:16253912
- Fkbp1b (FK506 binding protein 1b): IAGP from MouseDO
- Casq2 (calsequestrin 2): ISO from ClinVar PMID:12034872; ISO from ClinVar PMID:12386154
- Trdn (triadin): ISO from ClinVar PMID:16199547; ISO PMID:22422768
- Scn5a (sodium channel, voltage-gated, type V, alpha): ISO from ClinVar PMID:15840476; ISO from ClinVar PMID:23631430
- Calm1 (calmodulin 1): ISO from ClinVar PMID:23040497
- Vangl1 (VANGL planar cell polarity 1): ISO from ClinVar PMID:24033266

Genes annotated directly: ISO from ClinVar (4):
- Gabra1 (gamma-aminobutyric acid type A receptor subunit alpha 1)
- Klhl8 (kelch-like 8)
- Mybpc3 (myosin binding protein C, cardiac)
- Tecrl (trans-2,3-enoyl-CoA reductase-like)

Further genes annotated to more specific terms (4):
- Calm3 (calmodulin 3)
- Dsp (desmoplakin)
- Tpm1 (tropomyosin 1, alpha)
- Trpm4 (transient receptor potential cation channel, subfamily M, member 4)

Disease: catecholaminergic polymorphic ventricular tachycardia
A heart conduction disease characterized by adrenergically induced ventricular tachycardia manifesting as syncope and sudden death during exercise, stress or catecholamine infusion without the presence of structural cardiac abnormalities.
Identifier: DOID:0060674
Synonyms: bidirectional tachycardia induced by catecholamines; catecholamine-induced polymorphic ventricular tachycardia
Parent terms: is a monogenic disease; is a heart conduction disease; is a Ventricular Tachycardia
Child terms with annotated genes: catecholaminergic polymorphic ventricular tachycardia 1 (10); catecholaminergic polymorphic ventricular tachycardia 2 (2); catecholaminergic polymorphic ventricular tachycardia 3 (1); catecholaminergic polymorphic ventricular tachycardia 4 (1); catecholaminergic polymorphic ventricular tachycardia 5 (1); long QT syndrome 16 (1)
